Mycobacterium avium complex disease
Mus musculus, Alliance of Genome Resources disease annotations

A primary bacterial infectious disease that results in infection, has material basis in Mycobacterium avium complex (MAC), which is transmitted by inhalation or transmitted by ingestion of via the respiratory or gastrointestinal tract respectively. The bacteria cause disseminated infection in HIV infected people, while pulmonary disease in immunocompetent persons.

Identifier: DOID:2755
Synonyms: Infection due to Mycobacterium intracellulare; MAC disease; Mycobacterium avium complex; Mycobacterium avium infection; Mycobacterium Avium-Intracellulare Infection; Mycobacterium intracellulare Infection
Parent terms: is a primary bacterial infectious disease; is a Nontuberculous Mycobacterium Infections
Evidence codes: IEA electronic annotation

Associated genes (25):
- H2-Q4 (histocompatibility 2, Q region locus 4): implicated via orthology, IEA based on HLA-B (Hsa)
- H2-Eb2 (histocompatibility 2, class II antigen E beta2): implicated via orthology, IEA based on HLA-DRB1 (Hsa)
- H2-M10.2 (histocompatibility 2, M region locus 10.2): implicated via orthology, IEA based on HLA-B (Hsa)
- Mill2 (MHC I like leukocyte 2): implicated via orthology, IEA based on MICA (Hsa)
- Adipoq (adiponectin, C1Q and collagen domain containing): marker via orthology, IEA based on ADIPOQ (Hsa)
- H2-Q2 (histocompatibility 2, Q region locus 2): implicated via orthology, IEA based on HLA-B (Hsa)
- H2-M3 (histocompatibility 2, M region locus 3): implicated via orthology, IEA based on HLA-B (Hsa)
- H2-Q10 (histocompatibility 2, Q region locus 10): implicated via orthology, IEA based on HLA-B (Hsa)
- H2-Q7 (histocompatibility 2, Q region locus 7): implicated via orthology, IEA based on HLA-B (Hsa)
- H2-Eb1 (histocompatibility 2, class II antigen E beta): implicated via orthology, IEA based on HLA-DRB1 (Hsa)
- H2-K1 (histocompatibility 2, K1, K region): implicated via orthology, IEA based on HLA-B (Hsa)
- H2-T23 (histocompatibility 2, T region locus 23): implicated via orthology, IEA based on HLA-B (Hsa)
- H2-M10.4 (histocompatibility 2, M region locus 10.4): implicated via orthology, IEA based on HLA-B (Hsa)
- Tnf (tumor necrosis factor): marker via orthology, IEA based on TNF (Hsa)
- H2-D1 (histocompatibility 2, D region locus 1): implicated via orthology, IEA based on HLA-B (Hsa)
- Vdr (vitamin D (1,25-dihydroxyvitamin D3) receptor): marker via orthology, IEA based on VDR (Hsa)
- H2-Q1 (histocompatibility 2, Q region locus 1): implicated via orthology, IEA based on HLA-B (Hsa)
- H2-M10.1 (histocompatibility 2, M region locus 10.1): implicated via orthology, IEA based on HLA-B (Hsa)
- H2-M2 (histocompatibility 2, M region locus 2): implicated via orthology, IEA based on HLA-B (Hsa)
- Gc (vitamin D binding protein): marker via orthology, IEA based on GC (Hsa)
- H2-Q6 (histocompatibility 2, Q region locus 6): implicated via orthology, IEA based on HLA-B (Hsa)
- H2-Q8 (histocompatibility 2, Q region locus 8): implicated via orthology, IEA based on HLA-B (Hsa)
- H2-L (histocompatibility 2, D region locus L): implicated via orthology, IEA based on HLA-B (Hsa)
- Mill1 (MHC I like leukocyte 1): implicated via orthology, IEA based on MICA (Hsa)
- Il17a (interleukin 17A): implicated via orthology, IEA based on IL17A (Hsa)
